Organism: Homo sapiens
Source: Enrichr library Orphanet Augmented 2021
Set type: genes associated with a disease
Resource: http://www.orphadata.org/

Genes (102):
TIFAB PARVG FPR3 CCR5 PTAFR C3AR1 FYB1 NFAM1 CCL4 LILRB4 CD300LB CD74 TLR8 MNDA NCF1C CD300A CD300LF TYROBP C1QA CLEC5A MARCO IL10RA SIGLEC7 APOBR TLR2
HCK TMIGD3 FGL2 LILRA1 SIGLEC1 SIGLEC9 CD14 SLA LGALS9 FCGR3A FGR LAIR1 FOLR2 MPEG1 CSF1R CD84 CD300C LCP2 LYZ ITGB2 ITGAX CCR1 SLAMF8 C1QB FGD2
AOAH CTSS PILRA FCGR2C FCGR2B LAPTM5 RNASE6 IGSF6 C1orf162 TMEM176B SASH3 HK3 FCGR2A TFEC FCER1G CD163 MRC1 CYBB CYTH4 WDFY4 MYO1F CD4 STAB1 LST1 MS4A4A
FCGR1A CD53 PECAM1 LY86 CLEC10A TREM2 MS4A6A ADORA3 LRRC25 GGTA1P CSF2RB NPL NCF4 LILRB2 FCGR1CP SPI1 HAVCR2 ITGAM ALOX5AP CD86 GPR34 MS4A14 MS4A7 AIF1 C1QC
PLEK VSIG4

Set: Nasu-Hakola disease ORPHA:2770
